SYT13 (Homo sapiens): relations recorded in MSigDB transcription factor motif sets

SYT13 has its expression controlled by ATF1; HNF1A; LEF1; TP53.